# Acidic Amino Acid Transport (GO:0015800)

Organism: Homo sapiens
Source: Enrichr library GO Biological Process 2026
Set type: genes annotated to a Gene Ontology biological process
Resource: http://www.geneontology.org/

Genes (25):
BEST1, GIPC1, GJA1, KCNK1, KCNK2, LRRC8A, LRRC8B, LRRC8C, LRRC8D, LRRC8E, NHERF1, SLC17A6, SLC17A8, SLC1A1, SLC1A3, SLC1A6, SLC25A12, SLC25A13, SLC25A18, SLC25A22, SLC32A1, SLC6A1, SLC6A13, SLC6A6, SLC7A14
